# threonine-tRNA ligase activity

Organism: Caenorhabditis elegans
Source: Gene Ontology annotations
Aspect: molecular function
Evidence codes: IBA biological aspect of ancestor; IEA electronic annotation

Catalysis of the reaction: ATP + L-threonine + tRNA(Thr) = AMP + diphosphate + L-threonyl-tRNA(Thr).

Genes annotated directly (1):
- tars-1 (Threonine--tRNA ligase, cytoplasmic;threonine--tRNA ligase): enables, IEA; IBA

Identifier: GO:0004829
Synonyms: threonyl-tRNA synthetase activity
Parent terms: is a aminoacyl-tRNA ligase activity
